respiratory system development (GO:0060541)
Danio rerio, FishEnrichr library GO Biological Process 2018

Set type: genes annotated to a Gene Ontology biological process

Genes (9):
- loxl3a (lysyl oxidase like 3a)
- loxl3b (lysyl oxidase like 3b)
- bag6l (BCL2 associated athanogene 6, like)
- kif3b (kinesin family member 3B)
- foxg1a (forkhead box G1a)
- marcksb (myristoylated alanine-rich protein kinase C substrate b)
- marcksa (myristoylated alanine-rich protein kinase C substrate a)
- tcf21 (transcription factor 21)
- slc23a1 (solute carrier family 23 member 1)
